response to alkaloid
Homo sapiens, Gene Ontology annotations

Any process that results in a change in state or activity of a cell or an organism (in terms of movement, secretion, enzyme production, gene expression, etc.) as a result of an alkaloid stimulus. Alkaloids are a large group of nitrogenous substances found in naturally in plants, many of which have extracts that are pharmacologically active.

Identifier: GO:0043279
Parent terms: is a response to nitrogen compound
Child terms with annotated genes: response to isoquinoline alkaloid (14); response to caffeine (11); response to cocaine (41); cellular response to alkaloid (31); response to staurosporine (5); response to camptothecin (4)
Aspect: biological process
Evidence codes: IEA electronic annotation

Genes annotated directly: involved in, IEA (10):
- ADORA2A (adenosine A2a receptor)
- BCHE (butyrylcholinesterase)
- CPT1A (carnitine palmitoyltransferase 1A)
- DHX15 (DEAH-box helicase 15)
- HES1 (hes family bHLH transcription factor 1)
- PDX1 (pancreatic and duodenal homeobox 1)
- PTCH1 (patched 1)
- SETD2 (SET domain containing 2, histone lysine methyltransferase)
- SOX17 (SRY-box transcription factor 17)
- UQCRC1 (ubiquinol-cytochrome c reductase core protein 1)

Further genes annotated to more specific terms (69):
OXT, GSTM2, CACNA1S, TRPA1, ACOD1, CRHBP, PNOC, CACNG4, OPRM1, MAPRE3, CCNA2, EN1, SMPD1, FYN, CHRNB2, ADCY8, OPRK1, NEDD8, HTR2A, DRD2, SLC1A1, RYR3, RYR1, GRIA1, SLC34A1,
RGS4, PRKCG, CASP6, SLC8A1, PITX3, SLC6A4, MYRF, HSP90AA1, DRD3, HDAC5, TACR3, RYR2, FOSB, BLM, EFTUD2, ADRA2A, PPP1R1B, SNCA, MTRNR2L5, PRKAA1, CREB1, SLC1A2, ST8SIA2, DNMT3A, CARTPT,
GRM5, MDM2, PPP1R9B, DRD4, CASQ2, SPIDR, TRPV1, MBD1, RAD51, FADD, CASP3, ABAT, CASP7, SLC1A3, TGM2, CAD, HTR1B, GRM2, SMAD3
